# MP_ABNORMAL_MESONEPHROS_MORPHOLOGY

Organism: Mus musculus
Source: MSigDB 2026.2.Mm, Mammalian Phenotype Ontology

any structural anomaly of the excretory organ of the embryo, collective Wolffian tubules, which forms the urogenital fold from which the reproductive organs develop

Members (72):
Rala Wnt7a Cmip Bmp4 Greb1l Pdzk1 Psph Ehbp1l1 Cir1 Chst11 Gas2l2 H13 Gata3 Cpt2 Lhfpl2 Lamc1 Fgf10 Flvcr2 Polb Morc2a Mybphl Pax8 Myo9a 4933434E20Rik Lzts2
Amhr2 Npat Pax2 Crim1 Atp11a Chtop Adamts3 Fut8 Actn4 Adcy9 Cfap53 Cbx6 Xpnpep1 Brd2 Gfra1 Zmynd11 Auts2 B9d2 1700067K01Rik Kifbp Ret Nxn Anks6 Wnt4 Osr1
Mecom Foxc1 Amer1 Inhba Trim45 Slc25a20 Tent5c Emx2 Aldh1a2 Traf6 Ssr2 Rpgrip1l Dbn1 Wnt9b Cyp26a1 Ar Esr1 Sh3pxd2a Tcf7l2 Dlg1 Ilk Mycn

Exact source: MP:0008487
